# periodic fever, immunodeficiency, and thrombocytopenia syndrome

Organism: Homo sapiens
Source: GenCC gene-disease validity submissions

Genes (1):
- WDR1 (WD repeat domain 1): strong (autosomal recessive, PanelApp Australia) PMID:27557945 PMID:27994071; supportive (autosomal recessive, Orphanet) PMID:27994071 PMID:29751004

Identifier: MONDO:0007883
